GO term: positive regulation of ribosomal small subunit export from nucleus
Species: Homo sapiens
Database: Gene Ontology annotations
Description: Any process that activates or increases the frequency, rate or extent of ribosomal small subunit export from nucleus.
Identifier: GO:2000208
Synonyms: positive regulation of ribosomal small subunit export from cell nucleus; positive regulation of ribosomal small subunit export out of nucleus; positive regulation of ribosomal small subunit transport from nucleus to cytoplasm; positive regulation of ribosomal small subunit-nucleus export
Parent terms: is a positive regulation of ribosomal subunit export from nucleus; is a regulation of ribosomal small subunit export from nucleus
Regulates: positively regulates ribosomal small subunit export from nucleus
Aspect: biological process
Evidence codes: IMP mutant phenotype

Genes annotated directly (1):
- RIOK2 (RIO kinase 2): involved in, IMP PMID:19564402
